# acromegaly

Organism: Rattus norvegicus
Source: Rat Genome Database disease ontology annotations
Evidence codes: IDA direct assay; ISO sequence orthology

A disease of metabolism that has material basis in excessive growth hormone production which results in enlargement located in limb.

Genes annotated directly (4):
- Mapt (microtubule-associated protein tau): IDA PMID:38368872
- Gnas (GNAS complex locus): ISO from CTD PMID:11254676
- Gh1 (growth hormone 1): ISO from CTD PMID:1682667
- Igf1 (insulin-like growth factor 1): ISO from CTD PMID:1682667

Identifier: DOID:2449
Synonyms: Inappropriate GH Secretion Syndrome (Acromegaly); Inappropriate Growth Hormone Secretion Syndrome (Acromegaly); somatotropin hypersecretion syndrome (acromegaly); somatotropin hypersecretion syndromes (acromegaly)
Parent terms: is a hyperpituitarism; is a Endocrine Bone Diseases
